microRNA set: POTEF
Species: Homo sapiens
Database: miEAA, NPInter mature

microRNAs (1):
hsa-miR-16-1-3p
